Organism: Mus musculus
Source: miEAA, miRTarBase mature

microRNAs (4):
mmu-miR-17-5p, mmu-miR-223-3p, mmu-miR-15a-5p, mmu-miR-362-5p

microRNA set: Pcdhac1
